GO term: regulation of response to food
Species: Homo sapiens
Database: Gene Ontology annotations
Description: Any process that modulates the frequency, rate or extent of a response to a food stimulus.
Identifier: GO:0032095
Parent terms: is a regulation of response to nutrient levels
Regulates: regulates response to food
Child terms with annotated genes: negative regulation of response to food (17); positive regulation of response to food (6)
Aspect: biological process
Evidence codes: IEA electronic annotation; ISS sequence or structural similarity

Genes annotated directly (2):
- GHRL (ghrelin and obestatin prepropeptide): involved in, IEA
- PRKCG (protein kinase C gamma): involved in, ISS; IEA

Further genes annotated to more specific terms (21):
ADCY3 AGRP BBS2 BBS4 CARTPT FBN1 GDF15 GFRAL GHSR GPR45 LEP MC4R MGRN1 MKKS NENF NPFF NPY POMC PPARA SPX UCN
